Organism: Homo sapiens
Source: Harmonizome dataset GeneRIF Biological Term Annotations
Set type: biological term
Association: gene-biological term associations from literature-supported statements describing functions of genes
Measurement: association by literature curation

Genes (24):
ADH1B, ALDH2, APOE, BACE1, CDKN2B, CHEK2, COL1A1, CXCL8, DCUN1D1, ENPP1, ESR1, FLT1, GALM, GSTM1, GSTT1, IER3, IL18, KIT, MTHFR, MTR, PTEN, SERPINE2, TERT, TGFB1

Gene set: fourfold
